# histone H2A deubiquitinase activity

Organism: Gallus gallus
Source: Gene Ontology annotations
Aspect: molecular function
Evidence codes: IEA electronic annotation; ISS sequence or structural similarity

A histone deubiquitinase that cleaves ubiquitin from a histone H2A protein to which it is conjugated.

Genes annotated directly (4):
- BAP1 (BRCA1 associated protein 1): enables, IEA
- MYSM1 (Myb like, SWIRM and MPN domains 1): enables, IEA; ISS
- USP16 (ubiquitin specific peptidase 16): enables, IEA
- USP22 (ubiquitin specific peptidase 22): enables, IEA

Identifier: GO:0140950
Parent terms: is a histone deubiquitinase activity
